RASIP1 (Homo sapiens): relations recorded in MSigDB transcription factor motif sets

RASIP1 has its expression controlled by ELF1; ESR1; GTF3A; MAZ; PAX4; PITX2; SP1; SPI1; TFAP2C; VDR.